Relations of Homo sapiens POU4F3 in MSigDB transcription factor motif sets, through Pathway Commons

POU4F3 has its expression controlled by BPTF; CDX2; ELF2; FOXA1; FOXF2; HSF1; HSF2; LEF1; MEIS1; MYOD1; PAX4; PAX8; PITX2; REST; SMAD4; SP1; TCF3; VDR; VSX1; ZBTB14.